Organism: Mus musculus
Source: Mouse Genome Informatics, Mammalian Phenotype annotations of single-gene genotypes

Genes whose perturbation gives this phenotype (45):
- Elovl4 (ELOVL fatty acid elongase 4): Elovl4<tm1Wked>/Elovl4<+> PMID:17356513
- Ncam1 (neural cell adhesion molecule 1): Ncam1<tm1Cgn>/Ncam1<tm1Cgn> PMID:27103522
- Nyx (nyctalopin): Nyx<nob>/Nyx<nob> PMID:12506099
- Lrit3 (leucine-rich repeat, immunoglobulin-like and transmembrane domains 3): Lrit3<tm1Lex>/Lrit3<tm1Lex> PMID:24598786
- Enkd1 (enkurin domain containing 1): Enkd1<em1Jzho>/Enkd1<em1Jzho> PMID:35301795
- Rbp4 (retinol binding protein 4, plasma): Rbp4<tm1Gott>/Rbp4<tm1Gott> PMID:10469643
- Opa3 (optic atrophy 3): Opa3<m1Votr>/Opa3<m1Votr> PMID:18222992
- Drd1 (dopamine receptor D1): Drd1<tm1Jcd>/Drd1<tm1Jcd> PMID:22764243
- Optn (optineurin): Optn<em1Hyua>/Optn<em1Hyua> PMID:33723228
- Trpm1 (transient receptor potential cation channel, subfamily M, member 1): Trpm1<tm1Lex>/Trpm1<tm1Lex> PMID:19861548
- Cacna1f (calcium channel, voltage-dependent, alpha 1F subunit): Cacna1f<tm1.1Sdie>/Cacna1f<tm1.1Sdie> PMID:24163243; Cacna1f<tm1.1Sdie>/Y PMID:24163243; Cacna1f<tm1.1Sdie>/Cacna1f<+> PMID:24163243
- Ntrk2 (neurotrophic tyrosine kinase, receptor, type 2): Ntrk2<tm1Rohr>/Ntrk2<tm1Rohr> PMID:10516311
- Ndufs4 (NADH:ubiquinone oxidoreductase core subunit S4): Ndufs4<tm1.1Rpa>/Ndufs4<tm1.1Rpa> PMID:20534480
- Plcb4 (phospholipase C, beta 4): Plcb4<tm1Dwu>/Plcb4<tm1Dwu> PMID:8962098
- Gja10 (gap junction protein, alpha 10): Gja10<tm2(Hbegf/EGFP)Kwi>/Gja10<+> PMID:22855819
- Erc2 (ELKS/RAB6-interacting/CAST family member 2): Erc2<tm1Toh>/Erc2<tm1Toh> PMID:22933801
- Lpcat1 (lysophosphatidylcholine acyltransferase 1): Lpcat1<rd11>/Lpcat1<rd11> PMID:24557352
- Rho (rhodopsin): Rho<tm1Jlem>/Rho<+> PMID:9892703
- Tmem218 (transmembrane protein 218): Tmem218<Gt(OST40451)Lex>/Tmem218<Gt(OST40451)Lex> PMID:25161209
- Hexa (hexosaminidase A): Hexa<tm1Grv>/Hexa<tm1Grv> PMID:14972652
- Egr1 (early growth response 1): Egr1<tm1Jmi>/Egr1<tm1Jmi> PMID:17197510
- Cyp7a1 (cytochrome P450, family 7, subfamily a, polypeptide 1): Cyp7a1<tm1Rus>/Cyp7a1<tm1Rus> PMID:8663429
- Slc6a6 (solute carrier family 6 (neurotransmitter transporter, taurine), member 6): Slc6a6<tm1Dhau>/Slc6a6<tm1Dhau> PMID:11772953
- Crhr1 (corticotropin releasing hormone receptor 1): Crhr1<tm1Wrst>/Crhr1<tm1Wrst> PMID:22886732
- Ap3b1 (adaptor-related protein complex 3, beta 1 subunit): Ap3b1<pe>/Ap3b1<pe> PMID:7310489
- Nxnl1 (nucleoredoxin-like 1): Nxnl1<tm1.2Tlev>/Nxnl1<tm1.2Tlev> PMID:20139892
- Bfsp2 (beaded filament structural protein 2, phakinin): Bfsp2<tm1Raq>/Bfsp2<tm1Raq> PMID:12573667
- Zscan10 (zinc finger and SCAN domain containing 10): Zscan10<Gt(285B6)1.1Cmhd>/Zscan10<Gt(285B6)1.1Cmhd> PMID:25111779
- Dnajc5 (DnaJ heat shock protein family (Hsp40) member C5): Dnajc5<tm1Sud>/Dnajc5<tm1Sud> PMID:16269331
- Cln5 (ceroid-lipofuscinosis, neuronal 5): Cln5<tm1Pltn>/Cln5<tm1Pltn> PMID:15459177
- Rp2 (retinitis pigmentosa 2 homolog): Rp2<Gt(EUCJ0183f04)Hmgu>/Y PMID:25422369; Rp2<Gt(EUCJ0183f04)Hmgu>/Rp2<Gt(EUCJ0183f04)Hmgu> PMID:25422369
- Fgf9 (fibroblast growth factor 9): Fgf9<Aca12>/Fgf9<Aca12> PMID:21858205; Fgf9<Aca12>/Fgf9<+> PMID:21858205
- Lrp5 (low density lipoprotein receptor-related protein 5): Lrp5<tm1Dgen>/Lrp5<tm1Dgen> PMID:27524797
- Dnase2b (deoxyribonuclease II beta): Dnase2b<tm1Osa>/Dnase2b<tm1Osa> PMID:12944971
- Opa1 (OPA1, mitochondrial dynamin like GTPase): Opa1<Q285X>/Opa1<+> PMID:17428816; Opa1<tm1.1Geno>/Opa1<+> PMID:23250881
- Fam161a (family with sequence similarity 161, member A): Fam161a<Gt(462E7)Cmhd>/Fam161a<Gt(462E7)Cmhd> PMID:24833722
- Tyr (tyrosinase): Tyr<c-2J>/Tyr<c-2J> PMID:11925014
- Taco1 (translational activator of mitochondrially encoded cytochrome c oxidase I): Taco1<m1Anu>/Taco1<m1Anu> PMID:27319982
- Opn1mw (opsin 1 (cone pigments), medium-wave-sensitive (color blindness, deutan)): Opn1mw<tm1(OPN1LW)Nat>/Opn1mw<+> PMID:14500905; Opn1mw<tm1(OPN1LW)Nat>/Opn1mw<tm1(OPN1LW)Nat> PMID:14500905; Opn1mw<tm1(OPN1LW)Nat>/Y PMID:14500905
- Tenm2 (teneurin transmembrane protein 2): Tenm2<tm1Cal>/Tenm2<tm1Cal> PMID:23884953
- Drd4 (dopamine receptor D4): Drd4<tm1Dkg>/Drd4<tm1Dkg> PMID:22764243
- Agpat3 (1-acylglycerol-3-phosphate O-acyltransferase 3): Agpat3<tm1a(EUCOMM)Wtsi>/Agpat3<tm1a(EUCOMM)Wtsi> PMID:28578316
- Adgrv1 (adhesion G protein-coupled receptor V1): Adgrv1<tm1Pwh>/Adgrv1<tm1Pwh> PMID:16775142
- Cerkl (ceramide kinase-like): Cerkl<em1Gmar>/Cerkl<tm1.1Geno> PMID:32658961
- Fscn2 (fascin actin-bundling protein 2): Fscn2<em1Fhan>/Fscn2<em1Fhan> PMID:30082328

Further genes annotated to more specific terms (45):
- Cln8 (CLN8 transmembrane ER and ERGIC protein)
- ba (bare)
- Prdm13 (PR domain containing 13)
- Crx (cone-rod homeobox)
- Ppt1 (palmitoyl-protein thioesterase 1)
- Slc24a1 (solute carrier family 24 (sodium/potassium/calcium exchanger), member 1)
- Map1b (microtubule-associated protein 1B)
- F3 (coagulation factor III, tissue factor)
- gp (gaping lids)
- Scd1 (stearoyl-Coenzyme A desaturase 1)
- Mertk (MER proto-oncogene tyrosine kinase)
- Slc38a8 (solute carrier family 38, member 8)
- Bld (blind)
- Pax6 (paired box 6)
- Elovl2 (ELOVL fatty acid elongase 2)
- Clcn3 (chloride channel, voltage-sensitive 3)
- Nr2e1 (nuclear receptor subfamily 2, group E, member 1)
- Hsp90aa1 (heat shock protein 90, alpha (cytosolic), class A member 1)
- Eda (ectodysplasin-A)
- Sig (sightless)
- Slc17a7 (solute carrier family 17 (sodium-dependent inorganic phosphate cotransporter), member 7)
- Pla2g6 (phospholipase A2, group VI)
- Slitrk6 (SLIT and NTRK-like family, member 6)
- Foxg1 (forkhead box G1)
- Slc4a7 (solute carrier family 4, sodium bicarbonate cotransporter, member 7)
- Ppp1r13l (protein phosphatase 1, regulatory subunit 13 like)
- Cisd2 (CDGSH iron sulfur domain 2)
- Ctnnb1 (catenin beta 1)
- Cfh (complement component factor h)
- Cdkn2a (cyclin dependent kinase inhibitor 2A)
- Adora2a (adenosine A2a receptor)
- Pde6b (phosphodiesterase 6B, cGMP, rod receptor, beta polypeptide)
- Cnga3 (cyclic nucleotide gated channel alpha 3)
- Ctsd (cathepsin D)
- Stra6 (stimulated by retinoic acid gene 6)
- Idh3a (isocitrate dehydrogenase 3 (NAD+) alpha)
- Slc4a3 (solute carrier family 4 (anion exchanger), member 3)
- mpc162H
- Sdccag8 (serologically defined colon cancer antigen 8)
- Mirc33
- Abhd11 (abhydrolase domain containing 11)
- Otx2 (orthodenticle homeobox 2)
- Prph2 (peripherin 2)
- Chrnb2 (cholinergic receptor nicotinic beta 2 subunit)
- Cnga1 (cyclic nucleotide gated channel alpha 1)

Phenotype: abnormal vision
any anomaly in the ability to see
Identifier: MP:0002090
Synonyms: abnormal visual ability; eye: visual abnormalities; visual abnormalities
Parent terms: is a abnormal eye physiology
Child terms with annotated genes: blindness (34); myopia (2); abnormal visual contrast sensitivity (2); abnormal visual acuity (13)
